CEP120 (Homo sapiens): relations recorded in curated interaction databases

CEP120 interacts with ALMS1 (IntAct/BioGRID) [PMID 26638075]; ANAPC1 (IntAct/BioGRID) [PMID 26638075]; ANK2 (IntAct/BioGRID) [PMID 26638075]; ARHGAP21 (IntAct/BioGRID) [PMID 26638075]; BICD1 (BioGRID) [PMID 28718761]; BTF3 (IntAct/BioGRID) [PMID 26638075]; C9orf78 (IntAct/BioGRID) [PMID 26186194, 28514442, 33961781, 35241646]; CAMSAP1 (IntAct/BioGRID) [PMID 26638075]; CCDC138 (IntAct/BioGRID) [PMID 26638075]; CCDC66 (IntAct/BioGRID) [PMID 26638075]; CCDC77 (IntAct/BioGRID) [PMID 26638075]; CCP110 (IntAct/BioGRID) [PMID 26638075]; CDC123 (IntAct/BioGRID) [PMID 26638075]; CDK5RAP2 (IntAct) [PMID 35709258]; CENPJ (IntAct/BioGRID) [PMID 24613305, 26638075]; CEP128 (IntAct/BioGRID) [PMID 26638075]; CEP131 (IntAct/BioGRID) [PMID 26638075]; CEP135 (IntAct/BioGRID) [PMID 26638075, 34079125]; CEP152 (IntAct/BioGRID) [PMID 26638075]; CEP162 (IntAct/BioGRID) [PMID 26638075]; CEP170 (IntAct/BioGRID) [PMID 26638075]; CEP192 (IntAct/BioGRID) [PMID 26638075]; CEP295 (IntAct/BioGRID) [PMID 26638075]; CEP350 (IntAct/BioGRID) [PMID 26638075]; CEP43 (IntAct/BioGRID) [PMID 26638075].
CEP120 interacts with CEP55 (IntAct/BioGRID) [PMID 26638075]; CEP63 (IntAct) [PMID 35709258]; CEP72 (IntAct/BioGRID) [PMID 26638075]; CEP95 (IntAct/BioGRID) [PMID 26638075]; CEP97 (IntAct/BioGRID) [PMID 26638075]; CHORDC1 (IntAct/BioGRID) [PMID 26496610]; CKAP2 (IntAct/BioGRID) [PMID 26638075]; CKB (IntAct/BioGRID) [PMID 26638075]; CNOT11 (IntAct/BioGRID) [PMID 26638075]; CNTROB (IntAct/BioGRID) [PMID 26638075]; CSPP1 (IntAct/BioGRID) [PMID 26638075]; DDX39A (BioGRID) [PMID 32393512]; DONSON (BioGRID) [PMID 33961781]; DVL3 (IntAct/BioGRID) [PMID 26638075]; ECH1 (IntAct/BioGRID) [PMID 26638075]; ENTR1 (IntAct/BioGRID) [PMID 26638075]; EPPK1 (IntAct/BioGRID) [PMID 26638075]; FANCI (IntAct/BioGRID) [PMID 26638075]; GATA4 (BioGRID) [PMID 35182466]; GPATCH1 (IntAct/BioGRID) [PMID 26638075]; HAUS1 (IntAct/BioGRID) [PMID 26638075]; HAUS2 (IntAct/BioGRID) [PMID 26638075]; HAUS3 (IntAct/BioGRID) [PMID 26638075]; HAUS4 (IntAct/BioGRID) [PMID 26638075]; HAUS5 (IntAct/BioGRID) [PMID 26638075].
CEP120 interacts with HAUS6 (IntAct/BioGRID) [PMID 26638075]; HAUS7 (IntAct/BioGRID) [PMID 26638075]; HAUS8 (IntAct/BioGRID) [PMID 26638075]; HLX (IntAct/BioGRID) [PMID 28514442, 33961781]; HYLS1 (BioGRID) [PMID 33961781]; IBTK (IntAct/BioGRID) [PMID 26638075]; IPMK (IntAct/BioGRID) [PMID 26638075]; KIAA0586 (IntAct/BioGRID) [PMID 26638075]; KIAA0753 (IntAct/BioGRID) [PMID 26638075]; KIAA1671 (IntAct/BioGRID) [PMID 26638075]; KIF14 (IntAct/BioGRID) [PMID 26638075]; KNL1 (IntAct/BioGRID) [PMID 26638075]; LCA5 (IntAct/BioGRID) [PMID 26638075]; LIMCH1 (IntAct/BioGRID) [PMID 26638075]; LRRC49 (IntAct/BioGRID) [PMID 26638075]; LTBR (IntAct/BioGRID) [PMID 26186194, 28514442, 33961781]; LTV1 (IntAct/BioGRID) [PMID 26638075]; LUZP1 (IntAct/BioGRID) [PMID 26638075]; MAP7D3 (IntAct/BioGRID) [PMID 26638075]; MED4 (IntAct/BioGRID) [PMID 26638075]; MPHOSPH9 (IntAct/BioGRID) [PMID 26638075]; MTX2 (IntAct/BioGRID) [PMID 26496610]; NAP1L1 (IntAct/BioGRID) [PMID 26638075]; NAP1L4 (IntAct/BioGRID) [PMID 26638075]; NCAPD2 (IntAct/BioGRID) [PMID 26638075].
CEP120 interacts with NOL7 (IntAct/BioGRID) [PMID 28514442, 33961781]; ODF2 (IntAct/BioGRID) [PMID 26638075]; OFD1 (IntAct/BioGRID) [PMID 26638075]; PAGE1 (BioGRID) [PMID 33961781]; PCM1 (IntAct/BioGRID) [PMID 26638075, 34079125]; PDCD2L (IntAct/BioGRID) [PMID 26638075]; PEA15 (BioGRID) [PMID 24710276]; PIBF1 (IntAct/BioGRID) [PMID 26638075]; POC5 (IntAct) [PMID 35709258]; POMP (IntAct/BioGRID) [PMID 27173435]; PRNP (BioGRID) [PMID 36543142]; PSMG1 (IntAct/BioGRID) [PMID 27173435]; RAPGEF6 (IntAct/BioGRID) [PMID 26638075]; RET (BioGRID) [PMID 26638075, 34079125]; RPAP2 (IntAct/BioGRID) [PMID 26638075]; SPICE1 (IntAct/BioGRID) [PMID 26638075, 28514442, 33961781]; SSX2IP (IntAct/BioGRID) [PMID 26638075]; STAT3 (BioGRID) [PMID 21988832]; TBC1D2B (BioGRID) [PMID 33961781]; TBC1D31 (IntAct/BioGRID) [PMID 26638075]; TNRC6B (IntAct/BioGRID) [PMID 26638075]; TP53 (IntAct/BioGRID) [PMID 26638075]; TP53BP2 (IntAct/BioGRID) [PMID 26638075]; TTC28 (IntAct/BioGRID) [PMID 26638075]; TTF2 (IntAct/BioGRID) [PMID 26638075].
CEP120 interacts with TTK (IntAct/BioGRID) [PMID 26638075]; UNC45A (IntAct/BioGRID) [PMID 26638075]; WDCP (IntAct/BioGRID) [PMID 26638075]; WDR83 (IntAct/BioGRID) [PMID 26638075]; WRAP73 (IntAct/BioGRID) [PMID 26638075]; XRN1 (IntAct/BioGRID) [PMID 26638075]; YEATS2 (IntAct/BioGRID) [PMID 26638075]; ZC2HC1A (IntAct/BioGRID) [PMID 26638075].